Organism: Homo sapiens
Source: miEAA, GO Annotations indirect mature

microRNAs (18):
hsa-miR-484, hsa-miR-19b-3p, hsa-miR-19a-3p, hsa-miR-32-5p, hsa-miR-423-3p, hsa-miR-491-5p, hsa-miR-92a-3p, hsa-miR-30c-5p, hsa-miR-34c-5p, hsa-miR-93-3p, hsa-miR-26a-5p, hsa-miR-149-5p, hsa-miR-210-3p, hsa-miR-92b-3p, hsa-miR-218-5p, hsa-miR-125a-3p, hsa-miR-7-5p, hsa-miR-124-3p

microRNA set: regulation of ARF protein signal transduction (GO:0032012)
